# antigen processing and presentation exogenous lipid antigen via MHC class Ib

Organism: Homo sapiens
Source: miEAA, miRPathDB GO Biological process mature

microRNAs (1):
- hsa-miR-1-3p
